Organism: Homo sapiens
Source: Probes & Drugs

Targets (12):
- AMPC: biochemical pActivity 4.8
- BLM (BLM RecQ like helicase): biochemical pActivity 4.9
- CTRC (chymotrypsin C): biochemical pActivity 4.3
- FBXO3 (F-box protein 3): biochemical pActivity 4.75
- FFP: biochemical pActivity 4.3
- FTL (ferritin light chain): biochemical pActivity 4.5
- GLB1 (galactosidase beta 1): biochemical pActivity 4.1
- KMT2A (lysine methyltransferase 2A): biochemical pActivity 5.95
- MEN1 (menin 1): biochemical pActivity 5.95
- RECQL (RecQ like helicase): biochemical pActivity 5.0
- RORC (RAR related orphan receptor C): biochemical pActivity 5.12
- THRB (thyroid hormone receptor beta): biochemical pActivity 4.88

Compound: Rose bengal lactone
